Transcription factor: MYSM1 (Myb like, SWIRM and MPN domains 1)
Species: Homo sapiens
Database: ChEA3 tissue library, fibroblast
Content: genes co-expressed with the factor in samples of this tissue

Co-expressed genes (300):
JMJD1C AFDN TET1 LRBA NSD1 ALMS1 MDN1 FNBP1L POU2F1 BPTF CRIPTO TRIM24 TRIM71 FAM169A IGF2BP1 ESRP1 USP9X LIN28B GRK3 MBTD1 JARID2 VASH2 CECR2 SEMA6A ZNF532
SETD5 USP44 EP300 CNOT1 L1TD1 PHF21B WNK3 IL17RD VWDE DDX17 UBR5 PRR14L ARFGEF1 ADGRV1 KDM6A NANOG GABRB3 SALL4 CXADR GRID2 ATF7IP PHF3 CAMKV LIN28A FGFR2
AASS SORL1 STRBP BEND4 PREX2 F11R PDE7A ADD2 SMARCC1 EIF4EBP2 RBM47 PHC1 PROM1 ACVR2B FHDC1 PTBP3 MAL2 JADE1 DCP2 MYCN KDF1 ZMYM2 IQGAP2 TERF1 P2RY1
SEPHS1 RFX7 JPH1 SALL2 GRIP1 DICER1 MYEF2 LRP6 GRHL2 CCDC88C PRRC2C KDM5B CHD7 GCNT2 SLC7A3 BRWD3 TCERG1 ACACA UBN2 RP11-255H23.2 FHIP1A CALB1 GLDC CRIP3 SYT6
PRKX CACNA1B POGZ ANKRD17 EPCAM PIK3C2A C13orf42 INPP5F DENND11 BTAF1 FGF19 CCND2 TUNAR KDM1A RP5-862P8.2 HOOK1 SMG1 RIMKLB ZNF462 PAICS TICRR TUBB2B SYNE2 LRRN1 NASP
DUSP16 RESF1 EPB41 PLCH1 ANKRD18CP CHD8 KMT2A TEX15 CGNL1 ZNF525 TC2N HNRNPU RCC2 RYR2 TOP2B ADAM22 PDZD4 TDRP PHLPP1 NKAIN1 TJP1 GABRP ZFP42 COBL PROKR1
ZNF204P IGF2BP3 LRRC8B VRTN ARFGEF3 PPP1R16B VANGL2 NELL2 CCDC141 FZD3 RP11-520B13.8 ANAPC1 SBK1 DMTF1 PAK1 NUFIP2 RBM12 PANK3 SPRY4 KLHL23 PRKCQ DNMT3B N4BP2 PLEKHG4B SINHCAF
PTPRZ1 ZBTB39 NSUN7 TTC9 AIF1L NR6A1 PRP4K AK4 MEX3C NLN KLKB1 ENTREP1 CNTNAP2 QSER1 ITPR2 SEPTIN3 RBM26 SYT2 ZNF121 HSD17B4 CELSR3 DSG2 TPR CDS1 CBL
KCNG3 FUBP1 RANBP2 ARL5B AFF1 PIM2 LCK ZNF678 N4BP3 ARID3B TCF20 PPM1H MED14 KIF21A USO1 SMARCA5 KIF21B HOMER1 VN1R51P TAOK1 MAP7 ABHD12B CBX2 HLA-DPB2 EPB41L4B
BCL9 NKTR TMEM125 MYO5C PROSER1 SCG3 DGKK NLK PLEKHA8 HUWE1 DDX18 USP28 PRDM14 ADCY2 ZDBF2 PRKDC FXR1 ATP8A1 MED12L WNK2 ZNF398 DENND1C RP11-667M19.9 STK26 PIF1
RBM12B EPHX3 SF3B1 CKMT1A TNRC6A HSD11B2 CACHD1 RASL11B PRSS45P CBLC ADGRL2 PSIP1 SELENOI MAPK6 EPHA1 OGA PAWR LRATD2 MEX3A TNIK AGO2 UGT3A2 DSC2 SEMA4D CUX2
CCNB1IP1 AP1M2 NUDT10 ZNF609 HTR7 PPM1E BRAF TMEM132B CBX5 CHST4 ZNF711 NALF2 CHML PNN PTPN6 KCNQ2 NUP205 KCNK5 LARS1 CHD6 ATXN3 ABI2 CELF1 PALD1 ZNF732
